FOXC1 (forkhead box C1)
Homo sapiens, ChEA3 tissue library, upper GI

Content: genes co-expressed with the factor in samples of this tissue

Co-expressed genes (300):
ULK4P3, E2F4, RP11-496I2.5, KIAA0040, GPR55, DUXAP9, AL589743.1, CCM2L, RP11-295P9.13, RP11-27I1.4, CYP4F23P, NBEAP3, RAB1B, CYP27B1, FADD, IFNWP19, LA16C-60H5.7, AC093724.2, GAPDHS, HCG4P7, KRT8P46, FAM91A1, DPYS, NDUFV2P1, TSPEAR,
TP53TG3D, CSAG3, DUXAP8, POLDIP2, AC243587.1, HMGN2P5, RP11-551L14.8, SAA1, CPSF1P1, FAM91A3P, GALNT2, DEFB109D, HCAR3, NLRP3P1, TRIOBP, AL365273.1, ZBTB45P2, PCBP2, TBC1D3B, IGHE, ACTG1P10, KRT18P7, TRIM17, ABHD16A, BMS1P3,
KRT8P47, HNRNPA1P7, TUBA3D, LRRC37A6P, AC068279.3, RP11-752G15.4, RNF2P1, ZBTB32, CDRT15P1, RPL23AP1, RIOX1, RP11-723O4.3, CD101, RP11-50E11.2, ULK4P2, LRRC37A15P, RP11-346M5.1, SPTLC1P1, AC027682.1, MT1X, RP11-262H14.11, RP11-73B2.6, RP11-81A22.5, AC010547.9, OR8T1P,
ZNF705EP, DDIT4L, HPD, ASS1P1, RP11-274B21.13, IFITM4P, SLC25A24P1, CSAG1, RP11-55J15.2, RP11-274B21.2, CLCA3P, RP11-343C2.9, MAL2, CDRT15, NBPF7P, CALML3, RP11-495P10.10, BEND3P3, SIGLEC6, XXBAC-BPG181B23.6, GCSHP3, FAM25BP, XIRP1, RP11-204M4.2, SPDYE18,
SAA2-SAA4, ANKRD20A17P, CATSPERZ, AC144568.4, RP11-322E11.6, PDZK1P1, KCNK4, UBE2L4, RP11-403P17.5, RP11-392E22.5, FAM25G, TSSK1B, LDC1P, RP11-192N10.2, CYP4F25P, ANKRD18CP, PCBP2P1, XXBAC-BPG32J3.20, AC010642.2, KRT18P60, RP11-702H23.2, TSSK2, NUP210P3, AL450992.6, IL9RP3,
VWFP1, AGAP13P, RP11-690I21.3, BMS1P7, RP11-69H7.2, IGHGP, CTD-2547E10.6, ZBTB45P1, RP11-141C7.5, RP11-10K17.3, RP11-369J21.13, HCG22, SAA4, MAFA, AC018804.6, CTD-2575K13.6, GPR79P, MED28P7, AC131097.4, TEX12, TUBA3E, NT5C1B, AP002884.2, RP11-303G3.6, RP11-404P21.9,
SIGLEC22P, PPP1R2P1, RP11-65N13.6, ACOT6, RP11-23J9.6, LDHAL6B, HHATL, FAM25C, MYBPC1, PPP1R2, RP11-84A14.6, AC073464.7, AC096579.13, AQP2, ADAM21, NBPF5P, CACNA1S, WHR1B, RP11-885B4.2, CTD-2285G11.1, OR6E1P, RP3-511B24.5, KRTAP5-2, AC007272.3, RP11-23J9.7,
OR5BK1P, AC003958.1, KRT41P, IMPA1P1, RP11-15B24.3, AC004381.8, RP11-403I13.9, SNX18P26, CLDN34, TPBGL, AF001550.9, YTHDF3, TRBV27, PGBD4P3, AC007389.1, RP11-58C22.1, TRGV2, IGKJ2, AP005242.1, PRSS51, RP11-100G15.12, AC012501.3, CH17-478G19.2, AC114737.3, IGKJ1,
PARP4P3, KIZ, ANTXRL, EIF4BP2, SPDYE2B, MT1DP, RP11-157L3.6, CBR3, CYP4A26P, SYNM, C5orf67, RP3-465N24.5, ANTXRLP1, DPPA2P4, DEFB109B, KCNJ4, RP11-96A1.4, RP11-1036E20.7, OR1H1P, RP11-1221G12.2, TRGV4, HSD3BP5, AC055876.1, MALL, CSPG4P13,
FAM90A12, OR7E28P, ST3GAL1P1, RP11-402G3.5, TRGV5, RP11-236F9.2, RP11-231I13.2, RP11-403I13.4, RNY4P13, BP-2171C21.2, RPL29P23, CYP2G1P, RP5-1173I20.1, GRIFIN, IGKJ4, RBMY2BP, PCED1B, SFTA3, CTD-2313N18.7, RP11-848G14.2, UBE2L2, MYOT, RP11-119D9.4, RP11-402G3.3, KRT18P34,
RP11-645C24.4, TRGV1, RP11-211N8.3, RNF126P1, FDPS, REG3G, RBMY2CP, RBMY2DP, PKD1L3, IGKJ3, TMSB4XP6, UBE2Q2P11, RP11-12A20.11, TTN, HMGN2P27, FAM187B2P, CTC-250P20.2, RP5-1065J22.4, NUS1P2, RP11-193F5.4, OOSP1, SPATA20P1, AC007228.8, RP11-119F19.4, RAB40AL,
MAGEB17, BMS1P21, RP11-506K19.1, OR5BT1P, ENPP7P4, RP11-119J18.1, FDPSP7, AKR1C8, ZP3RP, CYP19A1, NRN1L, OR52V1P, CEACAM20, SIGLEC17P, MAZ, RP11-403F21.4, IRX1, FAM25A, CPO, SLCO4A1, RP11-508N22.9, OS9, OR6F1, SAA2, LMOD1
